# vesicle localization

Organism: Danio rerio
Source: ZFIN single-gene phenotypes, by affected structure or process
Aspect: biological process

Any process in which a vesicle or vesicles are transported to, and/or maintained in, a specific location.

Genes whose perturbation gives this phenotype (1):
- optn (optineurin): (process quality) optn<sa143/sa143> ZDB-PUB-141021-3

Further genes annotated to more specific terms (22):
- arl6 (ARF like GTPase 6)
- atoh7 (atonal bHLH transcription factor 7)
- bbs4 (Bardet-Biedl syndrome 4)
- cct2 (chaperonin containing TCP1, subunit 2 (beta))
- cdc42 (cell division cycle 42)
- cep131 (centrosomal protein 131)
- cfap418 (cilia and flagella associated protein 418)
- crhb (corticotropin releasing hormone b)
- exoc5 (exocyst complex component 5)
- fad
- inpp5b (inositol polyphosphate-5-phosphatase B)
- inpp5e (inositol polyphosphate-5-phosphatase E)
- kif3a (kinesin family member 3A)
- mkks (MKKS centrosomal shuttling protein)
- mlpha (melanophilin a)
- ocrl (OCRL inositol polyphosphate-5-phosphatase)
- pmela (premelanosome protein a)
- pmelb (premelanosome protein b)
- pomca (proopiomelanocortin a)
- rab11a (RAB11a, member RAS oncogene family)
- rab3ip (RAB3A interacting protein (rabin3))
- rax (retina and anterior neural fold homeobox)

Identifier: GO:0051648
Synonyms: cytoplasmic vesicle localization; establishment and maintenance of vesicle localization; vesicle localisation
Parent terms: is a organelle localization
Child terms with annotated genes: establishment of vesicle localization (12); pigment granule localization (22)
